Organism: Dictyostelium discoideum
Source: Gene Ontology annotations
Aspect: biological process
Evidence codes: IMP mutant phenotype

Genes annotated directly (5):
- chcA (clathrin heavy chain): acts upstream of or within, IMP PMID:9238018
- DDB_G0267588 (hypothetical protein): acts upstream of or within, IMP PMID:40712579
- lvsA (BEACH domain-containing protein): acts upstream of or within, IMP PMID:10588668
- mhcA (myosin II heavy chain): acts upstream of or within, IMP PMID:40712579
- racE (Rho GTPase): acts upstream of or within, IMP PMID:40712579

Further genes annotated to more specific terms (3):
- DDB_G0289033 (growth-arrest-specific protein 2 domain-containing protein)
- gapA (IQGAP-related protein)
- rgaA (IQGAP-related protein)

GO term: actomyosin contractile ring assembly
The process of assembly of a ring composed of actin, myosin, and associated proteins that will function in cytokinesis.
Identifier: GO:0000915
Synonyms: contractile ring assembly; cytokinesis, actomyosin contractile ring assembly
Parent terms: is a assembly of actomyosin apparatus involved in cytokinesis; is a actomyosin contractile ring organization
Child terms with annotated genes: mitotic actomyosin contractile ring assembly (3); actomyosin contractile ring assembly actin filament organization (3)
